Organism: Homo sapiens
Source: Harmonizome dataset COSMIC Cell Line Gene Mutation Profiles (part 1 of 2)
Set type: cell line
Association: gene-cell line associations by mutation of gene in cell line
Measurement: gene mutation by data aggregation

Genes (3197):
A1BG, A2M, AACS, AADACL3, AADAT, AASS, ABAT, ABCA1, ABCA12, ABCA13, ABCA2, ABCA5, ABCA6, ABCA8, ABCB4, ABCB5, ABCB8, ABCC1, ABCC11, ABCC12, ABCC5, ABCC9, ABCD2, ABHD17B, ABI3BP,
ABL1, ABL2, ABLIM1, ABLIM3, ABRA, ABTB1, ABTB2, ACACA, ACADVL, ACAN, ACBD5, ACIN1, ACO1, ACOT8, ACOX2, ACOX3, ACSS3, ACTL6A, ACTL6B, ACTL8, ACTN2, ACTR5, ACTR8, ADA2, ADAM12,
ADAM20, ADAM22, ADAM23, ADAM32, ADAM9, ADAMTS12, ADAMTS18, ADAMTS2, ADAMTS20, ADAMTSL2, ADAMTSL3, ADCY1, ADCY2, ADCY3, ADCY5, ADCY9, ADD3, ADGRA2, ADGRB2, ADGRB3, ADGRE1, ADGRF4, ADGRG4, ADGRG6, ADGRL1,
ADGRL2, ADGRL3, ADGRV1, ADH1B, ADHFE1, ADNP, ADRA1A, ADRA2B, ADRA2C, ADRB2, AEBP2, AFF1, AFF4, AFG1L, AFP, AGAP1, AGAP3, AGBL3, AGBL5, AGFG1, AGFG2, AGO2, AGO3, AGPAT2, AGPS,
AGTPBP1, AHCTF1, AHDC1, AHNAK, AHNAK2, AHR, AICDA, AIDA, AIM2, AJAP1, AK9, AKAP1, AKAP12, AKAP13, AKAP4, AKAP6, AKAP7, AKAP9, AKR1C3, AKR7A3, AKT3, AKTIP, ALAS1, ALCAM, ALDH1A1,
ALDH1L1, ALG10, ALG10B, ALG5, ALOX12, ALPK1, ALPK3, ALPP, ALX1, AMACR, AMELX, AMOT, AMOTL1, AMOTL2, AMPD2, AMT, AMY2B, ANAPC7, ANGEL2, ANGPTL1, ANK1, ANK3, ANKRD11, ANKRD13A, ANKRD13D,
ANKRD17, ANKRD18B, ANKRD23, ANKRD30A, ANKRD30BL, ANKRD36C, ANKRD62, ANKS6, ANKZF1, ANO1, ANO4, ANXA10, ANXA7, AOX1, AP1G2, AP1M1, AP3B1, AP3D1, AP4B1, AP5Z1, APBB1IP, APBB2, APEH, API5, APOB,
APOBEC3B, APOBEC3F, APOBEC3G, APPBP2, AR, ARAF, ARFGAP1, ARFGAP2, ARFGEF1, ARFGEF2, ARFGEF3, ARFRP1, ARHGAP11A, ARHGAP17, ARHGAP18, ARHGAP20, ARHGAP22, ARHGAP23, ARHGAP24, ARHGAP28, ARHGAP30, ARHGAP32, ARHGAP33, ARHGAP4, ARHGEF12,
ARHGEF16, ARHGEF17, ARHGEF18, ARHGEF26, ARHGEF37, ARHGEF38, ARHGEF40, ARID1A, ARID4A, ARID4B, ARIH1, ARIH2, ARL13B, ARL6IP4, ARMC2, ARMC3, ARPC4, ARSH, ARSJ, ART1, ART4, ASAP1, ASAP3, ASB13, ASCC2,
ASH1L, ASIC5, ASPHD1, ASPM, ASPN, ASTN1, ASXL3, ASZ1, ATAD3C, ATF6, ATF6B, ATG4A, ATG7, ATL2, ATP10A, ATP11A, ATP11B, ATP12A, ATP13A4, ATP13A5, ATP1B3, ATP2B1, ATP2B3, ATP2B4, ATP5PB,
ATP6V0A2, ATP6V0C, ATP6V1C2, ATP6V1F, ATP8B2, ATP9A, ATRN, ATRNL1, ATRX, ATXN1, ATXN10, ATXN2, ATXN2L, ATXN7, AURKA, AUTS2, AVL9, AVPR1B, AXL, AZU1, B2M, B3GNT4, B3GNT6, B4GALNT3, B4GALT2,
B9D1, BACE2, BACH2, BAG6, BAP1, BASP1, BAZ2B, BBS2, BBX, BCAM, BCAR3, BCHE, BCL11A, BCL2, BCL7A, BCL9, BCORL1, BCR, BDKRB2, BECN1, BEGAIN, BEST1, BEST2, BET1L, BEX3,
BFSP2, BICRA, BIRC6, BLK, BLTP1, BMI1, BMP8B, BMPR1A, BMPR2, BNIPL, BOLA1, BPI, BPTF, BRAF, BRCA1, BRCA2, BRCC3, BRD1, BRD4, BRF1, BRIX1, BRSK1, BRWD3, BSN, BSPRY,
BTN2A2, BTNL3, BUB1, BZW1, C1QL1, C1QTNF9B, C1R, C2, C2CD2L, C2CD3, C3, C4BPA, C5, CABIN1, CACHD1, CACNA1A, CACNA1B, CACNA1C, CACNA1F, CACNA1H, CACNA1I, CACNA2D2, CACNG4, CAD, CADPS2,
CALCOCO1, CALM1, CALN1, CAMKK2, CAMSAP1, CAMSAP2, CAND1, CAND2, CAPN14, CAPN3, CAPN5, CAPN9, CAPRIN2, CARD14, CARD8, CARF, CASK, CASP10, CASP3, CASP8, CASR, CAST, CASZ1, CATSPERG, CAVIN4,
CBFB, CBLB, CBLN2, CBS, CBY2, CCAR2, CCBE1, CCDC110, CCDC134, CCDC138, CCDC14, CCDC15, CCDC169, CCDC24, CCDC33, CCDC38, CCDC39, CCDC40, CCDC51, CCDC66, CCDC71, CCDC73, CCDC74A, CCDC74B, CCDC8,
CCDC81, CCDC92, CCIN, CCKBR, CCN6, CCNB3, CCND2, CCNE2, CCNL1, CCNQ, CCNQP1, CCNYL3, CCPG1, CCR3, CCT4, CCT6A, CD163, CD19, CD34, CD36, CD3G, CD4, CD40, CD70, CD93,
CD96, CDC14B, CDC20, CDC25A, CDC34, CDC37, CDC50B, CDC7, CDCA2, CDCA7L, CDH10, CDH11, CDH16, CDH17, CDH18, CDH19, CDH22, CDH23, CDH26, CDH3, CDH5, CDHR1, CDHR2, CDHR5, CDK11B,
CDK15, CDK4, CDK5RAP2, CDK5RAP3, CDK7, CDKL3, CDKL4, CDKL5, CDON, CDR2, CDRT15, CDS2, CDT1, CDX4, CDYL, CEACAM1, CEACAM18, CEBPE, CEL, CELSR2, CELSR3, CEMIP, CEMIP2, CENPF, CENPQ,
CEP128, CEP164, CEP170, CEP170B, CEP192, CEP295, CEP350, CEP76, CEP83, CEP95, CER1, CES1, CES3, CFAP184, CFAP251, CFAP46, CFAP58, CFAP65, CFB, CFI, CGNL1, CGREF1, CHAF1A, CHAT, CHD2,
CHD4, CHD5, CHD6, CHD7, CHD8, CHD9, CHDH, CHM, CHMP5, CHRNB1, CHST12, CIMIP2A, CIMIP4, CINP, CKAP2, CKAP5, CKM, CLASP1, CLASRP, CLCN1, CLCN2, CLCN6, CLCN7, CLDN2, CLDND2,
CLEC12A, CLEC14A, CLEC16A, CLEC1A, CLEC7A, CLIP3, CLK2, CLRN2, CLRN3, CLSTN3, CLTCL1, CMBL, CMYA5, CNDP2, CNGA3, CNKSR2, CNN2, CNN3, CNNM1, CNNM2, CNOT2, CNOT4, CNP, CNTN2, CNTN4,
CNTNAP2, CNTNAP3, CNTNAP4, CNTNAP5, COBLL1, COG6, COG7, COL11A1, COL13A1, COL14A1, COL15A1, COL22A1, COL25A1, COL28A1, COL2A1, COL4A1, COL4A2, COL4A3, COL5A1, COL5A2, COL5A3, COL6A1, COL6A2, COL6A3, COL9A1,
COLGALT1, COMMD7, COPB1, COQ8B, CORO1B, CORO2B, CPB2, CPD, CPEB2, CPEB3, CPN2, CPNE4, CPNE6, CPNE8, CPSF1, CPSF4, CPT1C, CRABP2, CRACD, CRACR2A, CRACR2B, CRAT, CRBN, CREB3, CREB3L2,
CREB3L4, CREBBP, CRPPA, CRTC2, CRTC3, CRYBA4, CRYBG1, CRYBG2, CSDE1, CSGALNACT1, CSGALNACT2, CSHL1, CSKMT, CSMD1, CSMD2, CSMD3, CSNK1A1, CSNK1A1L, CSPP1, CSRNP1, CSTF1, CT45A5, CT47B1, CTBP2, CTBS,
CTC1, CTDP1, CTNNA1, CTNNAL1, CTNND2, CTSA, CTSB, CTSD, CTSE, CTSK, CTTN, CTTNBP2, CUBN, CUL4A, CUX1, CWH43, CXCR4, CYLC1, CYP11B1, CYP20A1, CYP27A1, CYP2A6, CYP2D6, CYP39A1, CYP3A4,
CYP4F3, CYRIB, CYTH3, DAAM1, DAB2IP, DACH1, DACT2, DAPK1, DBH, DCAF12L1, DCAF4L1, DCAF6, DCBLD2, DCC, DCHS1, DCHS2, DCLK1, DCLK2, DCLK3, DCLRE1C, DCN, DCP2, DCSTAMP, DCT, DCTN1,
DCTPP1, DDAH2, DDR1, DDX11, DDX12P, DDX17, DDX6, DEGS2, DENND2B, DENND2C, DENND3, DENND4A, DENND5B, DEPDC1B, DEPDC5, DGAT1, DHFR, DHRS1, DHTKD1, DHX30, DHX40, DHX58, DHX8, DHX9, DIAPH1,
DIAPH3, DIDO1, DIP2B, DIRAS1, DIRAS3, DIRC1, DISP1, DISP3, DLAT, DLD, DLEC1, DLG1, DLG2, DLG5, DLL4, DMBT1, DMD, DMKN, DMWD, DMXL1, DMXL2, DNAAF4, DNAH1, DNAH10, DNAH11,
DNAH12, DNAH14, DNAH17, DNAH2, DNAH3, DNAH7, DNAH9, DNAI3, DNAI7, DNAJC2, DNAJC5G, DNAJC9, DNM2, DNMT1, DNMT3A, DNMT3B, DOCK10, DOCK11, DOCK3, DOCK4, DOCK6, DOCK7, DOHH, DOK1, DOP1B,
DOT1L, DPEP3, DPP10, DPP7, DPYD, DPYSL3, DQX1, DRC12, DRC2, DRC3, DROSHA, DSC2, DSCAM, DSP, DST, DTNA, DTX2, DUS4L, DUSP16, DUSP4, DVL3, DYNC1H1, DYNC2I2, DYRK1A, DYRK2,
DYSF, E2F7, EBF4, ECEL1, ECM2, EDEM2, EDIL3, EDNRB, EEF1A1, EEPD1, EFCAB7, EFHD1, EFNA5, EFNB2, EFNB3, EGFL6, EGLN3, EGR2, EGR3, EHMT1, EIF1AX, EIF2AK4, EIF2S3, EIF3A, EIF4A2,
EIF4E2, EIF4G1, EIF5B, ELAVL1, ELAVL3, ELAVL4, ELFN2, ELK3, ELL, ELMO1, ELMOD3, ELN, ELOA, ELOB, ELOVL4, ELP1, ELP4, EMC1, EMILIN3, EML1, EML2, EML4, EML5, EMP2, ENDOD1,
ENOPH1, ENPP5, ENTPD6, EP300, EP400, EP400P1, EPB41, EPB41L3, EPC2, EPHA5, EPHA6, EPHB1, EPHB3, EPHB6, EPHX4, EPO, EPPK1, EPS15L1, EPS8, EPX, ERAP2, ERBB2, ERBB3, ERBIN, ERC1,
ERCC6L, ERI2, ERICH1, ERN1, ERP29, ESD, ESR2, ESRP1, ESYT2, ETV1, ETV6, EVC, EXD3, EXOC3L1, EXOC5, EXOC6, EXOSC2, EXPH5, EXT1, EXTL3, EYA2, EYA4, EYS, EZH2, F13A1,
F13B, F2RL1, F5, F8, FAAH2, FABP2, FAF1, FAM120B, FAM135B, FAM149A, FAM151A, FAM168B, FAM170A, FAM184B, FAM234A, FAM47C, FAM53B, FAM76B, FANCA, FANCE, FANCI, FAR2, FARP2, FARSB, FASLG,
FAT1, FAT3, FBH1, FBLN2, FBN1, FBN3, FBRS, FBXL16, FBXL17, FBXL7, FBXL9P, FBXO11, FBXO24, FBXO3, FBXO38, FBXO4, FBXO43, FBXO45, FBXO8, FBXW10, FBXW12, FBXW9, FCGR3A, FCN1, FCN2,
FCRL6, FDXR, FECH, FES, FEZ1, FGD3, FGD6, FGF14, FGF17, FGF9, FGFR1, FGGY, FHL5, FHOD1, FIGN, FIGNL1, FILIP1L, FIP1L1, FKBP1C, FKBP5, FLG, FLG2, FLII, FLNB, FLNC,
FLOT1, FLT4, FLYWCH2, FMNL1, FMNL2, FMO6P, FMR1NB, FNDC3A, FOCAD, FOLR1, FOXI1, FOXK1, FOXK2, FOXL1, FOXM1, FOXN1, FOXO3, FOXO4, FOXP2, FRAS1, FREM3, FRG2B, FRMD1, FRMD4B, FRMPD1,
FRMPD4, FRY, FRYL, FSBP, FSCB, FSD1L, FSD2, FSHR, FSTL4, FSTL5, FTH1P19, FTL, FTSJ3, FUBP3, FXR1, FZD3, FZD8, GABBR2, GABPA, GABRB1, GABRQ, GADD45A, GALNT10, GALNT12, GALNT14,
GALNT15, GALNT16, GALNT2, GALNT4, GALNT6, GALNT9, GALNTL5, GALNTL6, GALR2, GAN, GAP43, GAPDHS, GAPVD1, GAREM2, GARIN6, GARRE1, GAS2L3, GAS7, GATC, GATM, GBF1, GBGT1, GBP5, GBX1, GCK,
GCM2, GCOM1, GDA, GDF5, GDF6, GDI1, GDI2, GDPD4, GEMIN5, GEMIN8, GET4, GFOD1, GFRA1, GFUS, GGCX, GGNBP2, GGPS1, GHDC, GHSR, GIGYF1, GINS4, GJB5, GJD2, GLI2, GLI3,
GLI4, GLIS2, GLMN, GLRB, GLYAT, GNAS, GNE, GNPAT, GOLGA3, GOLGA6C, GOLGA6L2, GOLM1, GON4L, GOPC, GORAB, GORASP2, GOSR1, GPAT4, GPATCH11, GPATCH2, GPC5, GPER1, GPR119, GPR139, GPR143,
GPR148, GPR179, GPR26, GPR34, GPRASP1, GPRC6A, GPSM2, GPT2, GRAMD1A, GRAMD2B, GRB10, GREB1, GRHL1, GRIA2, GRIA3, GRIA4, GRID2, GRID2IP, GRIK4, GRIN1, GRIN2A, GRIN3A, GRIN3B, GRK4, GRK5,
GRK6, GRM1, GRM4, GRM5, GRM6, GSDMB, GSDMD, GSK3B, GSTA1, GSTA4, GSTA5, GSTM4, GTF2B, GTF2E2, GTF2I, GTF2IRD1, GTF3C1, GTPBP4, GTSE1, GYG2, GZMH, H1-7, H2AC14, H2AC17, H2AZP2,
H2BC14, HAAO, HABP2, HADH, HAL, HAP1, HAPLN1, HAUS3, HAUS6, HAX1, HCRTR2, HDAC4, HDAC6, HEATR1, HEATR5A, HECW1, HELT, HELZ, HELZ2, HERC1, HERC2, HERC3, HERPUD1, HEXD, HHIP,
HHLA1, HIC1, HIF1AN, HIRA, HIVEP1, HIVEP3, HKDC1, HLA-DQA2, HMCN1, HMGB1P1, HMGCS2, HMGXB3, HNF1A, HNRNPC, HOOK2, HOOK3, HOXA3, HOXC6, HOXD10, HPS1, HPSE2, HRC, HRG, HRH2, HRH4,
HRNR, HS6ST1, HS6ST2, HSD11B2, HSD17B2, HSD17B3, HSD17B4, HSD17B8, HSF4, HSH2D, HSP90AA1, HSPA14, HSPA6, HSPA8, HSPB2, HSPG2, HTR1B, HTR1D, HTR3D, HTRA4, HTT, HUWE1, HYAL1, HYDIN, HYLS1,
HYOU1, IARS1, IARS2, IBA57, ICE2, IDE, IDH2, IDO1, IFI44, IFI6, IFIH1, IFIT1, IFIT2, IFNG, IFNL3, IFRD2, IFT122, IFT140, IFT43, IFT54, IFT88, IGF2R, IGFL2, IGSF1, IGSF10,
IGSF3, IGSF8, IGSF9, IGSF9B, IHH, IK, IKBIP, IKZF1, IKZF5, IL10RA, IL11RA, IL12B, IL17RD, IL17RE, IL1RAPL1, IL21R, IL22RA2, IL23R, IL31RA, IL33, IL33R, IL36R, IL6ST, ILK, INCENP,
ING1, INHBA, INO80, INO80D, INO80E, INPP5B, INS-IGF2, INSYN2B, INTS1, INTS10, INTS11, INTS3, INTS5, INTS6, INTS6L, INVS, IPO5, IQCB1, IQSEC3, IQUB, IRAK3, IRF2BP1, IRF3, IRS1, IRS4,
IRX2, IRX6, ISOC1, ITGA2, ITGA2B, ITGA7, ITGAL, ITGB4, ITGB7, ITIH4, ITIH5, ITPRIPL1, ITPRIPL2, ITSN1, IVL, JADE2, JAG1, JAKMIP1, JARID2, JAZF1, JCAD, JMJD1C, JPH1, JPH2, JSRP1,
KARS1, KAT14, KAT6A, KAT8, KBTBD12, KBTBD4, KCNA3, KCNB1, KCNB2, KCND2, KCNH4, KCNH5, KCNH8, KCNIP1, KCNJ5, KCNK9, KCNMA1, KCNN2, KCNN3, KCNQ1, KCNRG, KCNT1, KCTD7, KCTD8, KDM1B,
KDM3A, KDM6B, KEAP1, KHDC1L, KHNYN, KIAA0319, KIAA0586, KIAA1671, KIF13A, KIF13B, KIF14, KIF16B, KIF18A, KIF1A, KIF1B, KIF20B, KIF21B, KIF22, KIF26B, KIF27, KIF3B, KIF4A, KIF6, KIFAP3, KIR2DL4,
KIRREL1, KLF10, KLF3, KLF5, KLF8, KLHDC10, KLHL1, KLHL12, KLHL13, KLHL14, KLHL21, KLHL22, KLHL31, KLHL32, KLHL38, KLHL5, KLHL6, KLK3, KLK4, KLRK1, KMT2A, KMT2C, KMT2D, KNDC1, KNL1,
KNTC1, KRABD2, KRABD5, KREMEN2, KRR1, KRT12, KRT16, KRT37, KRT5, KRT6A, KRT6C, KRT77, KRT84, KRTAP10-5, KRTAP22-2, KRTAP27-1, KRTAP4-3, KRTAP5-10, KRTAP5-4, KRTAP5-9, KRTAP9-2, KSR2, KYAT3, L1CAM, L3MBTL1,
LACTB2, LAIR1, LAMA1, LAMA2, LAMA3, LAMB4, LAMC1, LAMC3, LARP1, LARP1B, LARP4, LATS1, LATS2, LBR, LCN15, LCT, LDB3, LDHD, LDOC1, LECT2, LEF1, LENG1, LEPR, LETM1, LETMD1,
LGALS9B, LHX1, LILRB1, LILRB3, LIME1, LIMK1, LIN37, LINGO2, LMAN1, LMBRD1, LMO7, LMOD2, LONP2, LOXHD1, LOXL1, LPAR3, LPCAT2, LPIN3, LPO, LPP, LRBA, LRCH3, LRFN1, LRFN3, LRG1,
LRGUK, LRIT2, LRP1, LRP10, LRP1B, LRP2, LRP5, LRP6, LRPPRC, LRRC23, LRRC31, LRRC32, LRRC37A3, LRRC49, LRRC7, LRRCC1, LRRD1, LRRFIP1, LRRIQ1, LRRIQ4, LRRN4, LRRTM1, LRRTM3, LRSAM1, LSM14B,
LSR, LSS, LTBP3, LTF, LY6D, M6PR, MAB21L1, MACC1, MACF1, MAGEB2, MAGEB6, MAGEC1, MAGEC3, MAGEE1, MAGI2, MAGI3, MAMDC2, MAMDC4, MAML1, MAMLD1, MAN2A1, MAN2B1, MAP10, MAP2, MAP3K1,
MAP3K10, MAP3K15, MAP3K5, MAP3K8, MAP4, MAP9, MAPK1IP1L, MAPK3, MAPKAPK5, MAPT, MARCHF10, MARF1, MARK2, MAST2, MASTL, MATCAP2, MATN2, MBD2, MBD3, MBD5, MBD6, MBTD1, MBTPS2, MCF2, MCM4,
MCM6, MCM7, MCMBP, MCPH1, MDFIC, MDGA2, MDN1, MDP1, MEA1, MED1, MED12, MED13, MED13L, MED14, MED16, MED17, MED23, MEF2D, MEGF8, MEI1, MELK, MELTF, MERTK, METRNL, METTL16,
METTL6, MFAP5, MFN2, MFNG, MFSD2B, MFSD6, MFSD8, MGAT2, MGAT3, MGLL, MGRN1, MIA3, MICAL3, MIER3, MINDY4, MIS18BP1, MLH1, MLH3, MME, MMP10, MMP14, MMP16, MMP19, MMP21, MMP24,
MMRN1, MMRN2, MMUT, MNMIP1, MNX1, MOB1A, MOB1B, MOCS1, MOCS3, MON1B, MORC1, MORC2, MORC4, MOS, MOSPD3, MOV10, MPHOSPH9, MPPED2, MRGPRD, MROH2A, MRPL12, MRPL24, MRPL33, MRPL40, MRPL42,
MRPL47, MRPS30, MRPS31, MRTFA, MS4A10, MS4A4A, MSC, MSH6, MSL1, MSN, MSR1, MSTO1, MSX1, MSX2, MT1H, MTBP, MTCL1, MTCL2, MTF1, MTFMT, MTG2, MTHFD1L, MTHFR, MTM1, MTMR11

Set: RKO
